Mean corpuscular haemoglobin concentration 30060 raw
Homo sapiens, Enrichr library UK Biobank GWAS v1

Set type: genes mapped to variants associated with a trait
Resource: https://www.ukbiobank.ac.uk/tag/gwas/

Genes (137):
- RPP21 (ribonuclease P subunit p21)
- CARMIL1 (capping protein regulator and myosin 1 linker 1)
- SPTA1 (spectrin alpha, erythrocytic 1)
- NEU1 (neuraminidase 1)
- GMPR (guanosine monophosphate reductase)
- SOX5 (SRY-box transcription factor 5)
- MICA (MHC class I polypeptide-related sequence A)
- CA1 (carbonic anhydrase 1)
- PROK1 (prokineticin 1)
- TFR2 (transferrin receptor 2)
- OR2J3 (olfactory receptor family 2 subfamily J member 3)
- ARRDC3 (arrestin domain containing 3)
- LRRC4C (leucine rich repeat containing 4C)
- TFRC (transferrin receptor)
- PDE7B (phosphodiesterase 7B)
- REC114 (REC114 meiotic recombination protein)
- HSPH1 (heat shock protein family H (Hsp110) member 1)
- PPP1R16A (protein phosphatase 1 regulatory subunit 16A)
- H2BC11 (H2B clustered histone 11)
- SUSD1 (sushi domain containing 1)
- HFE (homeostatic iron regulator)
- SCTR (secretin receptor)
- GMDS (GDP-mannose 4,6-dehydratase)
- ELL (elongation factor for RNA polymerase II)
- HLA-A (major histocompatibility complex, class I, A)
- DAND5 (DAN domain BMP antagonist family member 5)
- FLOT1 (flotillin 1)
- CHURC1-FNTB (CHURC1-FNTB readthrough)
- PLIN4 (perilipin 4)
- BICD2 (BICD cargo adaptor 2)
- SRP9 (signal recognition particle 9)
- WDR24 (WD repeat domain 24)
- AZGP1 (alpha-2-glycoprotein 1, zinc-binding)
- S1PR3 (sphingosine-1-phosphate receptor 3)
- EPB41 (erythrocyte membrane protein band 4.1)
- GYPA (glycophorin A (MNS blood group))
- BNIP3L (BCL2 interacting protein 3 like)
- ID2 (inhibitor of DNA binding 2)
- EPHA6 (EPH receptor A6)
- ANK1 (ankyrin 1)
- RHCE (Rh blood group CcEe antigens)
- THRB (thyroid hormone receptor beta)
- TRIM42 (tripartite motif containing 42)
- IGFBP7 (insulin like growth factor binding protein 7)
- ZSCAN31 (zinc finger and SCAN domain containing 31)
- ARK2N (arkadia (RNF111) N-terminal like PKA signaling regulator 2N)
- SV2B (synaptic vesicle glycoprotein 2B)
- CEP57L1 (centrosomal protein 57 like 1)
- EGF (epidermal growth factor)
- SLC12A8 (solute carrier family 12 member 8)
- HLA-G (major histocompatibility complex, class I, G)
- CACNB2 (calcium voltage-gated channel auxiliary subunit beta 2)
- HSPA8 (heat shock protein family A (Hsp70) member 8)
- DENND4A (DENN domain containing 4A)
- SMIM19 (small integral membrane protein 19)
- SMOX (spermine oxidase)
- TRIM58 (tripartite motif containing 58)
- GNA14 (G protein subunit alpha 14)
- MAT2B (methionine adenosyltransferase 2 non-catalytic beta subunit)
- ZNF789 (zinc finger protein 789)
- PIM2 (Pim-2 proto-oncogene, serine/threonine kinase)
- HLA-DQA1 (major histocompatibility complex, class II, DQ alpha 1)
- SPIN1 (spindlin 1)
- HLA-DRB1 (major histocompatibility complex, class II, DR beta 1)
- ZNF184 (zinc finger protein 184)
- CYRIB (CYFIP related Rac1 interactor B)
- GIPC2 (GIPC PDZ domain containing family member 2)
- STEAP4 (STEAP4 metalloreductase)
- GRM8 (glutamate metabotropic receptor 8)
- APOC1 (apolipoprotein C1)
- JAK2 (Janus kinase 2)
- DISC1 (DISC1 scaffold protein)
- ARID4A (AT-rich interaction domain 4A)
- CTDSP1 (CTD small phosphatase 1)
- LPL (lipoprotein lipase)
- RSRP1 (arginine and serine rich protein 1)
- ARHGAP42 (Rho GTPase activating protein 42)
- NXNL2 (nucleoredoxin like 2)
- VSTM4 (V-set and transmembrane domain containing 4)
- H2BC13 (H2B clustered histone 13)
- GRB14 (growth factor receptor bound protein 14)
- ATP10B (ATPase phospholipid transporting 10B (putative))
- SFTA2 (surfactant associated 2)
- TMCC2 (transmembrane and coiled-coil domain family 2)
- RIPOR2 (RHO family interacting cell polarization regulator 2)
- RBFOX3 (RNA binding fox-1 homolog 3)
- GCDH (glutaryl-CoA dehydrogenase)
- EIF4A3 (eukaryotic translation initiation factor 4A3)
- OBP2B (odorant binding protein 2B)
- ISOC1 (isochorismatase domain containing 1)
- HBS1L (HBS1 like translational GTPase)
- DSCAM (DS cell adhesion molecule)
- SLC12A7 (solute carrier family 12 member 7)
- RAPGEF4 (Rap guanine nucleotide exchange factor 4)
- PIEZO1 (piezo type mechanosensitive ion channel component 1 (Er blood group))
- CFB (complement factor B)
- FAM135B (family with sequence similarity 135 member B)
- TNPO1 (transportin 1)
- ZSCAN12 (zinc finger and SCAN domain containing 12)
- ERAL1 (Era like 12S mitochondrial rRNA chaperone 1)
- SMIM1 (small integral membrane protein 1 (Vel blood group))
- ZNF366 (zinc finger protein 366)
- PABPC4 (poly(A) binding protein cytoplasmic 4)
- ATP2B4 (ATPase plasma membrane Ca2+ transporting 4)
- RBP7 (retinol binding protein 7)
- ABCA7 (ATP binding cassette subfamily A member 7)
- TMEM260 (transmembrane protein 260)
- CHKA (choline kinase alpha)
- TRIB1 (tribbles pseudokinase 1)
- ADAM23 (ADAM metallopeptidase domain 23)
- KCNN4 (potassium calcium-activated channel subfamily N member 4)
- LARP1 (La ribonucleoprotein 1, translational regulator)
- ZPR1 (ZPR1 zinc finger)
- PPARG (peroxisome proliferator activated receptor gamma)
- WASL (WASP like actin nucleation promoting factor)
- FAM222B (family with sequence similarity 222 member B)
- PID1 (phosphotyrosine interaction domain containing 1)
- MYO9B (myosin IXB)
- TMPRSS6 (transmembrane serine protease 6)
- DNAJC13 (DnaJ heat shock protein family (Hsp40) member C13)
- GABRB2 (gamma-aminobutyric acid type A receptor subunit beta2)
- KIF18A (kinesin family member 18A)
- WFIKKN2 (WAP, follistatin/kazal, immunoglobulin, kunitz and netrin domain containing 2)
- DENND4C (DENN domain containing 4C)
- MIDEAS (mitotic deacetylase associated SANT domain protein)
- FADS1 (fatty acid desaturase 1)
- LINC02912 (long independently transcribed non-coding RNA 2912)
- CD164 (CD164 molecule)
- PPP1R21 (protein phosphatase 1 regulatory subunit 21)
- MAPK4 (mitogen-activated protein kinase 4)
- WIPI2 (WD repeat domain, phosphoinositide interacting 2)
- SLC2A1 (solute carrier family 2 member 1)
- AREG (amphiregulin)
- ARHGAP22 (Rho GTPase activating protein 22)
- SWAP70 (switching B cell complex subunit SWAP70)
- HLA-C (major histocompatibility complex, class I, C)
- PAK2 (p21 (RAC1) activated kinase 2)
